# subvalvular aortic stenosis

Organism: Homo sapiens
Source: Harmonizome dataset DISEASES Text-mining Gene-Disease Association Evidence Scores
Set type: disease
Association: gene-disease associations from automated text-mining of biomedical literature
Measurement: association by text-mining

Genes (12):
EHD1, LACTB, LY6E, PICALM, HES5, TNFRSF14, PGRMC1, NPHS2, PRRC2A, TNNI3, PTPN11, CKM
